Organism: Rattus norvegicus
Source: Gene Ontology annotations
Aspect: biological process
Evidence codes: IBA biological aspect of ancestor; IEA electronic annotation; IMP mutant phenotype; ISO sequence orthology

Genes annotated directly (3):
- Htt (huntingtin): involved in, IBA; ISO
- Lrrk2 (leucine-rich repeat kinase 2): involved in, IEA; ISO
- Myh7b (myosin heavy chain 7B): involved in, IMP PMID:32207065

Further genes annotated to more specific terms (4):
- Pcp4 (Purkinje cell protein 4)
- Trem2 (triggering receptor expressed on myeloid cells 2)
- Sco1 (synthesis of cytochrome C oxidase 1)
- Egln1 (egl-9 family hypoxia-inducible factor 1)

GO term: regulation of CAMKK-AMPK signaling cascade
Any process that modulates the frequency, rate or extent of CAMKK-AMPK signaling cascade.
Identifier: GO:1905289
Parent terms: is a regulation of calcium-mediated signaling
Regulates: regulates CAMKK-AMPK signaling cascade
Child terms with annotated genes: negative regulation of CAMKK-AMPK signaling cascade (1); positive regulation of CAMKK-AMPK signaling cascade (4)
